# PMC8519939-41525 2021 248 MOESM5 ESM.xlsx-ATF2 UP V1 DN-Ensemble Gene ID

Organism: Homo sapiens
Source: Enrichr library Rummagene signatures
Set type: gene sets mined from supplementary tables of open-access papers
Resource: https://rummagene.com/

Labelled up (181):
AADAC, ABCA8, ABCC3, ACACA, ACVR2A, ADAM15, ADORA2B, AFF1, AIRE, ANXA10, ARHGEF3, ARNT2, ATP8B4, BHLHE40, C1RL, CA9, CCK, CCL11, CCL13, CCL2, CCL8, CCN4, CCP110, CD200, CD302,
CD68, CDH13, CDK5RAP2, CELF2, CEMIP, CFB, CFH, CHI3L1, COMP, COXFA4L2, CRLF1, CSGALNACT1, CTH, CXCL12, CYBRD1, CYP1B1, DENND2D, DENND4C, DEPP1, DGKD, DNAJC12, DRC9, EDIL3, EDNRA, EFEMP1,
EIF2AK3, ERO1A, EVC, FBLN2, FGF7, FGF9, FMOD, FOS, FRY, GALNT12, GAS1, GASK1B, GCH1, GLRA2, GPR37, GPRC5B, GPRC5C, GSR, GUCA1B, HAPLN1, HEXIM1, HKDC1, HMG20A, HOXB2, HS2ST1,
ID4, IGFBP2, IL1R1, IL1RAP, IL33, IRS2, ITGBL1, ITIH5, JUP, KCND2, KCNJ2, KCTD12, KEL, KLHL21, KLRC4-KLRK1, KLRK1, LIMCH1, MFAP4, MN1, MRPL44, MYH3, MYO1D, NFIB, NPPB, NUP58,
PC, PCSK7, PDE4DIP, PDLIM3, PDPN, PELI2, PER3, PID1, PIGN, PIM1, PIP, PISD, PKP2, PLA2G2A, PLA2G4A, PLAAT3, PLEK2, PLN, PLS1, PLSCR4, PNMA2, POGZ, PPL, PPP4R2, PTER,
PTGFR, PTGIS, PTGS2, PTX3, RAB11FIP1, RARRES1, RBL2, REV3L, RNASE4, ROR1, RPS6KB1, S100A3, SCD, SCRG1, SDC3, SERPINA3, SERPINB9, SFRP4, SGCG, SHOX2, SIK1, SLC12A8, SLC24A3, SLC25A15, SLC25A28,
SLC39A8, SLCO4A1, SLIT3, SMAD6, SNCAIP, SP1, SPINT2, SPRR2A, SPRR2B, SPRR2D, SPRR2E, SPRR2F, SPRR2G, ST6GALNAC2, STON1, STON1-GTF2A1L, STXBP2, SVEP1, TAF1C, TCF21, TGM5, TNFRSF11B, TOP3B, TPD52, TREM1,
UBXN2B, VCAM1, VTN, ZC3H12A, ZNF652, ZNF880

Study: PMC8519939
